Cell type: T cell, Lung, Lung Adenocarcinoma
Species: Homo sapiens
Database: CellMarker 2.0
Cell Ontology: CL:0000084
Papers: CD4+CXCR4highCD69+ T cells accumulate in lung adenocarcinoma. Journal of immunology (Baltimore, Md. : 1950) 2006 (PMID 17082613) | Single-cell RNA sequencing reveals heterogeneous tumor and immune cell populations in early-stage lung adenocarcinomas harboring EGFR mutations. Oncogene 2020 (PMID 33144684) | Circulating tumor cell characterization of lung cancer brain metastases in the cerebrospinal fluid through single-cell transcriptome analysis. Clinical and translational medicine 2020 (PMID 33377642) | A gene expression signature associated with B cells predicts benefit from immune checkpoint blockade in lung adenocarcinoma. Oncoimmunology 2021 (PMID 33520406) | Decoding the multicellular ecosystem of lung adenocarcinoma manifested as pulmonary subsolid nodules by single-cell RNA sequencing. Science advances 2021 (PMID 33571124) | Landscape and dynamics of single tumor and immune cells in early and advanced-stage lung adenocarcinoma. Clinical and translational medicine 2021 (PMID 33783985)
Tissue: Lung
Condition: Lung Adenocarcinoma

Marker genes (37):
- CD3D (CD3 delta subunit of T-cell receptor complex): experiment (PMID 33144684, 33377642, 33520406); review (PMID 33783985)
- NKG7 (natural killer cell granule protein 7): experiment (PMID 33520406, 33571124)
- HAVCR2 (hepatitis A virus cellular receptor 2): experiment (PMID 33571124)
- TRBC2 (T cell receptor beta constant 2): experiment (PMID 33144684)
- IL2RG (interleukin 2 receptor subunit gamma): experiment (PMID 33520406)
- RPF1 (ribosome production factor 1 homolog): experiment (PMID 33571124)
- HLA-DRA (major histocompatibility complex, class II, DR alpha): experiment (PMID 33520406)
- HLA-E (major histocompatibility complex, class I, E): experiment (PMID 33520406)
- TAGAP (T cell activation RhoGTPase activating protein): experiment (PMID 33520406)
- GNLY (granulysin): experiment (PMID 33571124)
- CXCL13 (C-X-C motif chemokine ligand 13): experiment (PMID 33520406)
- TIGIT (T cell immunoreceptor with Ig and ITIM domains): experiment (PMID 33571124)
- TRBC1 (T cell receptor beta constant 1): experiment (PMID 33144684)
- CD2 (CD2 molecule): experiment (PMID 33144684, 33377642, 33520406)
- CIITA (class II major histocompatibility complex transactivator): experiment (PMID 33520406)
- GZMK (granzyme K): experiment (PMID 33520406)
- IFNG (interferon gamma): experiment (PMID 33571124)
- CD3G (CD3 gamma subunit of T-cell receptor complex): experiment (PMID 33144684, 33377642)
- GZMB (granzyme B): experiment (PMID 33520406)
- CX3CR1 (C-X3-C motif chemokine receptor 1): experiment (PMID 33571124)
- FOXP3 (forkhead box P3): experiment (PMID 17082613)
- CD69 (CD69 molecule): experiment (PMID 33144684)
- IDO1 (indoleamine 2,3-dioxygenase 1): experiment (PMID 33520406)
- IL2RA (interleukin 2 receptor subunit alpha): reported as CD25; experiment (PMID 17082613); review (PMID 33783985)
- GZMA (granzyme A): experiment (PMID 33571124)
- PDCD1 (programmed cell death 1): experiment (PMID 33571124)
- STAT1 (signal transducer and activator of transcription 1): experiment (PMID 33520406)
- PRF1 (perforin 1): experiment (PMID 33571124)
- CD27 (CD27 molecule): experiment (PMID 33144684)
- CTLA4 (cytotoxic T-lymphocyte associated protein 4): experiment (PMID 33571124)
- LAG3 (lymphocyte activating 3): experiment (PMID 33520406, 33571124)
- CD28 (CD28 molecule): experiment (PMID 33144684)
- CD3E (CD3 epsilon subunit of T-cell receptor complex): experiment (PMID 33144684, 33377642, 33520406); review (PMID 33783985)
- CXCL10 (C-X-C motif chemokine ligand 10): experiment (PMID 33520406)
- CCL5 (C-C motif chemokine ligand 5): experiment (PMID 33520406)
- TRAC (T cell receptor alpha constant): experiment (PMID 33144684)
- CXCR6 (C-X-C motif chemokine receptor 6): experiment (PMID 33520406)
